GO0031105 septin complex
Rattus norvegicus, miEAA, miRWalk GO mature

microRNAs (10):
rno-let-7d, rno-miR-7a-5p, rno-miR-23b-3p, rno-miR-328a-3p, rno-miR-290, rno-miR-181b-5p, rno-miR-23a-3p, rno-miR-324-5p, rno-miR-382-5p, rno-let-7d-3p
